Gene list: benzo(k)fluoranthene
Species: Homo sapiens
Database: Harmonizome dataset CTD Gene-Chemical Interactions
Description: A naphthalene that has formula C20H12. (Chemical Entities of Biological Interest Ontology, CHEBI_34569)
Link: http://ctdbase.org/detail.go?type=chem&acc=C022921
Set type: chemical
Association: gene-chemical associations by manual literature curation
Measurement: association by literature curation

Genes (13):
ABCG2 AHR AR CYP1A1 CYP1A2 CYP1B1 ESR1 HIF1A HMOX1 KLK3 MAPK14 PARP1 SPTLC1
